GO term: negative regulation of vitamin D receptor signaling pathway
Species: Sus scrofa
Database: Gene Ontology annotations
Description: Any process that stops, prevents, or reduces the frequency, rate or extent of the vitamin D receptor signaling pathway activity.
Identifier: GO:0070563
Synonyms: down regulation of vitamin D receptor signaling pathway; down-regulation of vitamin D receptor signaling pathway; downregulation of vitamin D receptor signaling pathway; negative regulation of VDR signaling pathway; negative regulation of VDR signalling pathway; negative regulation vitamin D receptor signalling pathway
Parent terms: is a regulation of vitamin D receptor signaling pathway; is a negative regulation of intracellular signal transduction
Regulates: negatively regulates vitamin D receptor signaling pathway
Aspect: biological process
Evidence codes: IBA biological aspect of ancestor; IEA electronic annotation

Genes annotated directly (2):
- KANK2 (KN motif and ankyrin repeat domains 2): involved in, IBA; IEA
- SNAI2 (snail family transcriptional repressor 2): involved in, IEA
